# negative regulation of intrinsic apoptotic signaling pathway in response to DNA damage

Organism: Sus scrofa
Source: Gene Ontology annotations
Aspect: biological process
Evidence codes: IEA electronic annotation; ISS sequence or structural similarity

Any process that stops, prevents or reduces the frequency, rate or extent of intrinsic apoptotic signaling pathway in response to DNA damage.

Genes annotated directly (1):
- CLU (clusterin): involved in, IEA; ISS

Genes annotated directly: involved in, IEA (9):
DDIAS SNAI2 TRIM32 CCAR2 TMEM161A CXCL12 SNAI1 CDKN2D ACKR3

Further genes annotated to more specific terms (7):
ATAD5 BCL2L12 CD44 CD74 KDM1A MARCHF7 MIF

Identifier: GO:1902230
Synonyms: down regulation of intrinsic apoptotic signaling pathway in response to DNA damage; down-regulation of intrinsic apoptotic signaling pathway in response to DNA damage; downregulation of intrinsic apoptotic signaling pathway in response to DNA damage
Parent terms: is a regulation of intrinsic apoptotic signaling pathway in response to DNA damage; is a negative regulation of intrinsic apoptotic signaling pathway
Regulates: negatively regulates intrinsic apoptotic signaling pathway in response to DNA damage
Child terms with annotated genes: negative regulation of intrinsic apoptotic signaling pathway in response to DNA damage by p53 class mediator (7)
